L-ornithine biosynthetic process
Candida dubliniensis CD36, Gene Ontology annotations

The chemical reactions and pathways resulting in the formation of ornithine, an amino acid only rarely found in proteins, but which is important in living organisms as an intermediate in the reactions of the urea cycle and in arginine biosynthesis.

Identifier: GO:0006592
Synonyms: ornithine anabolism; ornithine biosynthesis; ornithine formation; ornithine synthesis
Parent terms: is a ornithine metabolic process; is a amino acid biosynthetic process; is a non-proteinogenic amino acid biosynthetic process
Aspect: biological process
Evidence codes: IEA electronic annotation

Genes annotated directly (1):
- ARG8 (acetylornithine transaminase): acts upstream of or within, IEA
